# Movement Disorders

Organism: Homo sapiens
Source: Comparative Toxicogenomics Database

Marker or mechanism genes (24):
- MT1: PMID 16216453
- CRH (corticotropin releasing hormone): PMID 21618986
- FOLR1 (folate receptor alpha): PMID 19732866
- FOSB (FosB proto-oncogene, AP-1 transcription factor subunit): PMID 10600402
- TSEN2 (tRNA splicing endonuclease subunit 2): PMID 18711368
- TSEN34 (tRNA splicing endonuclease subunit 34): PMID 18711368
- DRD1 (dopamine receptor D1): PMID 6858777
- ADORA2A (adenosine A2a receptor): PMID 26526685
- XK (X-linked Kx blood group antigen, Kell and VPS13A binding protein): PMID 11261514
- MT2A (metallothionein 2A): PMID 16216453
- UTS2 (urotensin 2): PMID 16160878
- MICU1 (mitochondrial calcium uptake 1): PMID 24336167
- NRG1 (neuregulin 1): PMID 22226049
- OPRM1 (opioid receptor mu 1): PMID 20298714
- ATXN7 (ataxin 7): PMID 25664129
- SCN1A (sodium voltage-gated channel alpha subunit 1): PMID 12907273
- SLC12A2 (solute carrier family 12 member 2): PMID 15135928
- ARC (activity regulated cytoskeleton associated protein): PMID 20298714
- PDYN (prodynorphin): PMID 20298714
- PARK: PMID 31926197
- ACHE (acetylcholinesterase (Yt blood group)): PMID 19628251
- HTT (huntingtin): PMID 20929960
- TSEN54 (tRNA splicing endonuclease subunit 54): PMID 18711368
- DRD2 (dopamine receptor D2): PMID 6858777

Therapeutic target genes (3):
- CNR1 (cannabinoid receptor 1): PMID 10802025
- DRD3 (dopamine receptor D3): PMID 12535962
- IGF1 (insulin like growth factor 1): PMID 33035625

Identifier: MESH:D009069
